# endonucleolytic cleavage of tricistronic rRNA transcript (SSU-rRNA, 5.8S rRNA, LSU-rRNA) (GO:0000479)

Organism: Homo sapiens
Source: miEAA, GO Annotations indirect mature

microRNAs (194):
hsa-miR-106a-5p, hsa-miR-106b-5p, hsa-miR-1208, hsa-miR-122-5p, hsa-miR-124-3p, hsa-miR-128-3p, hsa-miR-1296-5p, hsa-miR-1297, hsa-miR-1324, hsa-miR-142-5p, hsa-miR-143-5p, hsa-miR-16-5p, hsa-miR-17-5p, hsa-miR-181b-2-3p, hsa-miR-181b-3p, hsa-miR-1827, hsa-miR-183-5p, hsa-miR-186-5p, hsa-miR-18a-5p, hsa-miR-18b-5p, hsa-miR-1910-3p, hsa-miR-194-3p, hsa-miR-19a-3p, hsa-miR-19b-3p, hsa-miR-202-3p,
hsa-miR-203a-3p, hsa-miR-20a-5p, hsa-miR-20b-5p, hsa-miR-2115-3p, hsa-miR-216a-3p, hsa-miR-219a-5p, hsa-miR-219b-5p, hsa-miR-23b-3p, hsa-miR-2467-5p, hsa-miR-2681-3p, hsa-miR-26a-5p, hsa-miR-26b-5p, hsa-miR-27b-3p, hsa-miR-29b-2-5p, hsa-miR-302a-3p, hsa-miR-302b-3p, hsa-miR-302c-3p, hsa-miR-302d-3p, hsa-miR-302e, hsa-miR-30a-5p, hsa-miR-30c-5p, hsa-miR-3121-3p, hsa-miR-3130-5p, hsa-miR-3133, hsa-miR-3135b,
hsa-miR-3145-3p, hsa-miR-3150a-5p, hsa-miR-3150b-5p, hsa-miR-3157-5p, hsa-miR-3163, hsa-miR-3165, hsa-miR-3171, hsa-miR-3184-3p, hsa-miR-3188, hsa-miR-32-3p, hsa-miR-323a-3p, hsa-miR-335-3p, hsa-miR-340-5p, hsa-miR-34a-3p, hsa-miR-3605-5p, hsa-miR-3609, hsa-miR-361-5p, hsa-miR-3617-5p, hsa-miR-3622a-5p, hsa-miR-3622b-5p, hsa-miR-3652, hsa-miR-3668, hsa-miR-3681-3p, hsa-miR-3714, hsa-miR-372-3p,
hsa-miR-373-3p, hsa-miR-3907, hsa-miR-3934-3p, hsa-miR-3942-3p, hsa-miR-3973, hsa-miR-3975, hsa-miR-412-3p, hsa-miR-421, hsa-miR-4282, hsa-miR-4316, hsa-miR-4318, hsa-miR-4420, hsa-miR-4423-3p, hsa-miR-4430, hsa-miR-4445-5p, hsa-miR-4465, hsa-miR-4476, hsa-miR-4477b, hsa-miR-4482-5p, hsa-miR-4635, hsa-miR-4649-3p, hsa-miR-4691-3p, hsa-miR-4693-5p, hsa-miR-4699-5p, hsa-miR-4709-3p,
hsa-miR-4710, hsa-miR-4722-5p, hsa-miR-4735-3p, hsa-miR-4753-5p, hsa-miR-4768-3p, hsa-miR-4781-3p, hsa-miR-4782-3p, hsa-miR-4793-5p, hsa-miR-4796-3p, hsa-miR-484, hsa-miR-485-5p, hsa-miR-496, hsa-miR-504-3p, hsa-miR-505-3p, hsa-miR-506-3p, hsa-miR-508-3p, hsa-miR-5093, hsa-miR-511-3p, hsa-miR-513c-5p, hsa-miR-514b-5p, hsa-miR-5197-5p, hsa-miR-519d-3p, hsa-miR-520a-3p, hsa-miR-520b-3p, hsa-miR-520c-3p,
hsa-miR-520d-3p, hsa-miR-520e-3p, hsa-miR-520f-3p, hsa-miR-526b-3p, hsa-miR-548a-5p, hsa-miR-548ab, hsa-miR-548ad-5p, hsa-miR-548ae-5p, hsa-miR-548ah-5p, hsa-miR-548ak, hsa-miR-548am-5p, hsa-miR-548ap-5p, hsa-miR-548aq-5p, hsa-miR-548ar-5p, hsa-miR-548as-5p, hsa-miR-548au-5p, hsa-miR-548ay-5p, hsa-miR-548b-5p, hsa-miR-548bb-5p, hsa-miR-548c-3p, hsa-miR-548c-5p, hsa-miR-548d-5p, hsa-miR-548h-5p, hsa-miR-548i, hsa-miR-548j-5p,
hsa-miR-548o-5p, hsa-miR-548w, hsa-miR-548y, hsa-miR-549a-3p, hsa-miR-5571-5p, hsa-miR-5582-5p, hsa-miR-559, hsa-miR-5590-3p, hsa-miR-5693, hsa-miR-5697, hsa-miR-5698, hsa-miR-576-3p, hsa-miR-583, hsa-miR-605-3p, hsa-miR-606, hsa-miR-6125, hsa-miR-615-3p, hsa-miR-633, hsa-miR-636, hsa-miR-641, hsa-miR-6499-3p, hsa-miR-6511a-5p, hsa-miR-653-3p, hsa-miR-6754-3p, hsa-miR-6760-3p,
hsa-miR-6766-3p, hsa-miR-6773-3p, hsa-miR-6808-5p, hsa-miR-6837-3p, hsa-miR-6847-5p, hsa-miR-6876-5p, hsa-miR-6880-5p, hsa-miR-6884-5p, hsa-miR-6893-5p, hsa-miR-7-5p, hsa-miR-744-5p, hsa-miR-7856-5p, hsa-miR-8069, hsa-miR-8071, hsa-miR-892a, hsa-miR-92a-3p, hsa-miR-93-5p, hsa-miR-940, hsa-miR-96-3p
